# gamma-delta T cell activation

Organism: Macaca mulatta
Source: Gene Ontology annotations
Aspect: biological process
Evidence codes: IBA biological aspect of ancestor; IEA electronic annotation

The change in morphology and behavior of a gamma-delta T cell resulting from exposure to a mitogen, cytokine, chemokine, cellular ligand, or an antigen for which it is specific.

Genes annotated directly (2):
- MIC1 (MIC class I antigen): involved in, IEA
- MICB (MHC class I polypeptide-related sequence B): involved in, IEA; IBA

Further genes annotated to more specific terms (3):
JAG2, KLRC1, SOX13

Identifier: GO:0046629
Synonyms: gamma-delta T lymphocyte activation; gamma-delta T-cell activation; gamma-delta T-lymphocyte activation
Parent terms: is a T cell activation
Child terms with annotated genes: gamma-delta T cell differentiation (3)
